LIM domain kinase-1 (LIMK-1)
Therapeutic Target Database, literature-reported target

Gene: LIMK1
Synonyms: LIMK-1; LIMK
Class: Kinase
EC number: EC 2.7.11.1
Function: Acts downstream of several Rho family GTPase signal transduction pathways. Activated by upstream kinases including ROCK1, PAK1 and PAK4, which phosphorylate LIMK1 on a threonine residue located in its activation loop. LIMK1 subsequently phosphorylates and inactivates the actin binding/depolymerizing factors cofilin-1/CFL1, cofilin-2/CFL2 and destrin/DSTN, thereby preventing the cleavage of filamentous actin (F-actin), and stabilizing the actin cytoskeleton. In this way LIMK1 regulates several actin-dependent biological processes including cell motility, cell cycle progression, and differentiation. Phosphorylates TPPP on serine residues, thereby promoting microtubule disassembly. Stimulates axonal outgrowth and may be involved in brain development. Isoform 3 has a dominant negative effect on actin cytoskeletal changes. Required for atypical chemokine receptor ACKR2-induced phosphorylation of cofilin (CFL1). Serine/threonine-protein kinase that plays an essential role in the regulation of actin filament dynamics.

Drugs by highest clinical status
Investigative: PMID19831390C14 (inhibitor); PMID22902653C30 (inhibitor); PMID22902653C31 (inhibitor); PMID22902653C35 (inhibitor); RKI-1447 (inhibitor)
